riboflavin metabolic process
Arabidopsis thaliana, Gene Ontology annotations

The chemical reactions and pathways involving riboflavin (vitamin B2), the precursor for the coenzymes flavin mononucleotide (FMN) and flavin adenine dinucleotide (FAD).

Identifier: GO:0006771
Synonyms: riboflavin metabolism; vitamin B2 metabolic process; vitamin B2 metabolism; vitamin G metabolic process; vitamin G metabolism
Parent terms: is a flavin-containing compound metabolic process
Child terms with annotated genes: riboflavin biosynthetic process (11)
Aspect: biological process
Evidence codes: IBA biological aspect of ancestor

Genes annotated directly (1):
- FMN/FHY (riboflavin kinase/FMN hydrolase): involved in, IBA

Further genes annotated to more specific terms (10):
- AT5G08340 (Nucleotidylyl transferase superfamily protein)
- PyrD (Cytidine/deoxycytidylate deaminase family protein)
- COS1 (6,7-dimethyl-8-ribityllumazine synthase / DMRL synthase / lumazine synthase / riboflavin synthase)
- AT5G23330 (Nucleotidylyl transferase superfamily protein)
- RIBA3 (monofunctional riboflavin biosynthesis protein RIBA 3)
- RIBA2 (riboflavin biosynthesis protein)
- AT2G20690 (lumazine-binding family protein)
- AT4G11570 (Haloacid dehalogenase-like hydrolase (HAD) superfamily protein)
- GCH (GTP cyclohydrolase II)
- PHS1
